copper ion binding
Canis lupus familiaris, Gene Ontology annotations

Binding to a copper (Cu) ion.

Identifier: GO:0005507
Synonyms: copper binding
Parent terms: is a transition metal ion binding
Child terms with annotated genes: cupric ion binding (1); cuprous ion binding (6)
Aspect: molecular function
Evidence codes: IBA biological aspect of ancestor; IEA electronic annotation; ISS sequence or structural similarity

Genes annotated directly (5):
- COMMD1 (copper metabolism domain containing 1): enables, ISS
- DBH (dopamine beta-hydroxylase): enables, IEA; ISS
- IL1A (interleukin 1 alpha): enables, ISS
- PRNP (prion protein): enables, ISS; IBA; IEA
- TP53 (tumor protein p53): enables, ISS

Genes annotated directly: enables, IEA (30):
A0A8I3N2E3, APOA4, ATP7B, COX11, COX17, COX2, CP, CPHL1, F5, F8, GPC1, HEPH, HEPHL1, LACC1, LOC482569, LOX, LOXL1, LOXL2, LOXL3, LOXL4, MOXD1, MOXD2, MT-III, OR5AR1, PAM,
S100A13, S100A5, SLC31A1, SNCA, TYR

Genes annotated directly: enables, IEA; IBA (7):
A0A8I3MTP2, AOC2, AOC3, ATP7A, CCS, SOD1, SOD3

Genes annotated directly: enables, IBA; IEA (4):
PRND, CUTAL, CUTC, CUTA

Further genes annotated to more specific terms (2):
- SNCB (synuclein beta)
- SNCG (synuclein gamma)
